Organism: Homo sapiens
Source: Probes & Drugs

Targets (5):
- HTR2C (5-hydroxytryptamine receptor 2C): cellular pActivity 7.4
- HTR2A (5-hydroxytryptamine receptor 2A): cellular pActivity 7.4
- DRD2 (dopamine receptor D2): cellular pActivity 6.58
- HTR1A (5-hydroxytryptamine receptor 1A): cellular pActivity 7.02
- HTR2B (5-hydroxytryptamine receptor 2B): cellular pActivity 7.4

Compound: PD181487
